Organism: Homo sapiens
Source: Alliance of Genome Resources disease annotations
Evidence codes: IAGP association of genotype and phenotype

Associated genes (1):
- SPAG1 (sperm associated antigen 1): implicated, IAGP

Disease: primary ciliary dyskinesia 28
A primary ciliary dyskinesia that is characterized by autosomal recessive inheritance with outer and inner dynein arm defect, recurrent upper and lower airway disease, bronchiectasis, and decreased fertility and has material basis in homozygous or compound heterozygous mutation in the SPAG1 gene on chromosome 8q22.
Identifier: DOID:0110607
Synonyms: CILD28; primary ciliary dyskinesia 28 with or without situs inversus; SPAG1-RELATED DISORDERS
Parent terms: is a primary ciliary dyskinesia
